Organism: Homo sapiens
Source: Alliance of Genome Resources disease annotations
Evidence codes: IAGP association of genotype and phenotype; IEA electronic annotation

Associated genes (1):
- LIPA (lipase A, lysosomal acid type): implicated via orthology, IEA based on Lipa (Mmu) | implicated, IAGP PMID:8146180; IAGP PMID:6097111; IAGP

Disease: Wolman disease
A lysosomal acid lipase deficiency characterized by infantile onset of rapidly progressive accumulation of cholesteryl esters and triglycerides throughout the body, resulting in hepatosplenomegaly, severe malnutrition, jaundice, vomiting, diarrhea, steatorrhea. Death usually occurs within the first year of life.
Identifier: DOID:14497
Synonyms: acid cholesteryl ester hydrolase deficiency, Wolman type; acid esterase deficiency; acid lipase deficiency; acute infantile lysosomal acid lipase deficiency; complete cholesterol ester hydrolase deficiency; complete lysosomal acid lipase deficiency
Parent terms: is a lysosomal acid lipase deficiency; is a Infant, Newborn, Diseases
